Organism: Rattus norvegicus
Source: Rat Genome Database disease ontology annotations
Evidence codes: ISO sequence orthology

Genes annotated directly (1):
- Ak7 (adenylate kinase 7): ISO from OMIM; ISO from ClinVar PMID:25741868

Disease: spermatogenic failure 27
A spermatogenic failure characterized by multiple morphologic abnormalities of the sperm flagella, loss of the central pair of microtubules, loss of the inner dynein arms, and peripheral doublet disorganization of the flagella that has material basis in homozygous or compound heterozygous mutation in AK7 on chromosome 14q32.2.
Identifier: DOID:0111928
Synonyms: AK7-RELATED CONDITION; SPGF27
Parent terms: is a autosomal recessive disease; is a spermatogenic failure
